# sulfur compound transport

Organism: Saccharomyces cerevisiae S288C
Source: Gene Ontology annotations
Aspect: biological process
Evidence codes: IEA electronic annotation; IMP mutant phenotype

The directed movement of compounds that contain sulfur, out of or within a cell, or between cells, by means of some agent such as a transporter or pore.

Genes annotated directly (3):
- MMP1 (S-methylmethionine permease MMP1): involved in, IEA
- SAM3 (bifunctional polyamine/amino acid permease SAM3): involved in, IEA
- SOA1 (Soa1p): involved in, IMP PMID:28165463

Further genes annotated to more specific terms (25):
NRT1, THI72, PXA2, YCT1, MRX21, TPC1, YBR220C, YBR219C, PET8, SUL2, FAA2, GEX1, MUP3, SUL1, ERS1, SSU1, PXA1, GEX2, OAC1, DIC1, THI7, VHT1, YPR003C, MUP1, LEU5

Identifier: GO:0072348
Synonyms: sulfur-containing compound transport
Parent terms: is a transport
Child terms with annotated genes: sulfur amino acid transport (4); sulfite transmembrane transport (2); thiosulfate transport (1); S-adenosyl-L-methionine transport (2); S-methylmethionine transport (1); biotin transport (1); coenzyme A transport (1); thiamine transport (4); glutathione transport (2); 3'-phosphoadenosine 5'-phosphosulfate transport (1); thioester transport (5); sulfate transmembrane transport (6); 5'-adenylyl sulfate transmembrane transport (1)
